Gene set: trypsin
Species: Homo sapiens
Database: Harmonizome dataset Phosphosite Textmining Biological Term Annotations
Set type: biological term
Association: protein-biological term associations by occurrence of biological term in abstracts of publications describing phosphosite on protein
Measurement: association by text-mining

Genes (203):
ABL1, ACACA, ACLY, ADAM17, AHR, AKT1, ANXA1, AR, ARPC5, ARPP21, ATF2, ATP1A1, ATP2B2, BDKRB2, C1R, C3, CABS1, CALD1, CALM1, CAMK2A, CAMK2B, CAMK2G, CAMK4, CAMKK1, CANX,
CAV1, CAVIN1, CBL, CD3G, CDCP1, CEBPB, CFL1, CFTR, CHGA, CHGB, CHRNG, CNP, CPT1A, CREB1, CRYAA, CRYAB, CSN1S1, CSN2, CSNK2A1, CSNK2A2, DCK, DNAJC5, DSPP, EEF2, EGFR,
EIF2AK1, EIF4E, EIF4EBP1, EMD, EPB41, ESR1, FABP4, FBP1, FER, FGA, FGFR4, FGR, FSCN1, G6PC1, GAL, GAP43, GAST, GH1, GJA1, GJA8, GNAI2, GNAT1, GNB1, GPLD1, GRIN2A,
GRIN2B, GRK1, GSTA4, GTF2I, GYS1, H1-1, HGS, HLA-A, HLA-B, HMGN2, HNRNPA1, HSF1, HSP90AA1, HSP90AB1, HSPB1, HTR1A, IBSP, IGFBP1, IL2RA, INPPL1, INSR, ITPR1, ITPR3, JUN, LBR,
LCK, LCN1, LIPE, MAP2K1, MAP3K11, MAPK1, MAPK10, MAPK14, MAPK3, MAPK8, MAPK9, MAPKAPK2, MAPT, MARCKS, MBP, MCM2, MET, MIP, MKNK1, MMP2, MYCN, MYH2, MYH9, MYOD1, NEFL,
NEFM, NR3C1, NR3C2, NRIP1, NTRK2, P2RX1, PAH, PAK2, PDCL, PDE3B, PDE6G, PDGFRB, PFKL, PFN1, PGR, PIK3CB, PIK3CG, PKN1, PLA2G4A, PLA2G6, PLCG1, PLEK, PLN, POMC, PPP1R3A,
PRH2, PRKACA, PRKCA, PRKCB, PRKD1, PRSS1, PSMB4, PTEN, PTK2, PTPRC, PXN, PYGM, RASA1, RB1, RBL1, RPLP1, RPLP2, RPS6, RPS6KB1, SAT1, SCN2A, SELP, SHC1, SLC12A2, SLC2A4,
SLC4A1, SLC6A3, SLC9A1, SPTB, SRC, SRSF10, STAM, STAM2, STAT5B, STATH, STMN1, STOM, SYK, SYN1, SYNGAP1, TFRC, TGM1, TH, TOP2B, TP53, TRPV1, TYR, UBA1, UCP1, VASP,
WNK1, YES1, YWHAZ
